Organism: Homo sapiens
Source: Enrichr library Rummagene transcription factors
Set type: gene sets mined from supplementary tables of open-access papers
Resource: https://rummagene.com/

Genes (39):
EDEM3 ZNF266 SMARCB1 FABP5 DNAH10 VAV3 SLIT3 RFC3 CD74 GP9 PSMB6 ANKRD37 USP8 TNFRSF8 ZNF562 FABP5P3 KLHL5 CCDC198 ZNF561 MRPS34 IZUMO4 TCEAL1 ATP10A MIEN1 FABP1
AHNAK NOC2L SLC67A1 SERPINA10 FOXQ1 ATP6V0B HOXC12 KTI12 SLC38A3 MXRA7 KCNQ1 PALM BRF2 GPATCH11

Gene set: PMC3470785-NIHMS377161-supplement-3.pdf-485-GABPA GABPA
Study: PMC3470785
